Organism: Rattus norvegicus
Source: Rat Genome Database Pathway Ontology annotations
Evidence codes: ISO sequence orthology

Genes annotated directly: ISO from SMPDB (11):
Atp4a, Atp4b, Ca1, Cckbr, Chrm3, Clic2, Gast, Hrh2, Slc26a3, Sst, Sstr4

Pathway: ranitidine pharmacodynamics pathway
The pathway of ranitidine-target interaction and of the biochemical or physiological responses to drug. The drug is a specific antagonist H2 receptor and it is used for the treatment of various acid disorders. Genetic variations can cause differences in the response of the organism to the drug.
Identifier: PW:0001845
Parent terms: is a ranitidine drug pathway
